Gene list: UQCRC2
Species: Homo sapiens
Database: Harmonizome dataset Pathway Commons Protein-Protein Interactions
Description: ubiquinol-cytochrome c reductase core protein II.  (NCBI Entrez Gene Database, 7385)
Link: http://www.ncbi.nlm.nih.gov/gene/7385
Set type: interacting protein
Association: protein-protein associations from low-throughput or high-throughput protein-protein interaction data
Measurement: association by data aggregation

Genes (954):
PSMB2, UQCRQ, PSMD12, XPO5, PSME3, PRMT1, STX1B, MRPS34, KHSRP, PDIA3, ALG1, WDR77, PLAA, MRPL55, SRSF2, PDK3, MRPL4, NSUN4, MRPL14, CNOT3, MTPAP, PYCR2, SF3A1, ERCC1, PGK1,
AGPAT5, IDH2, CNP, SNAP25, PDCD6IP, EIF3D, SLC25A12, CCDC85C, AARS2, RPL35, CEPT1, RPS14, NRDC, GNAI2, GMPS, RPS27, MYO1F, TUBAL3, PHB1, PPIF, DNM1, PRKACA, NCSTN, GNB1, AP3B1,
MRPS35, CLIC1, PRKACB, SLX4, MTIF2, PSMB3, ATP2A1, HDAC5, MRPS31, TMED2, QARS, MDM2, MAIP1, RPL27, DNM2, NCKAP1L, MYL6, GRK2, EPB41L3, KRT7, GNAL, HSPBP1, SHMT2, PSMD13, AGK,
NDUFA9, P4HB, CCT7, SLC25A18, ATP6V1B2, ATP2B3, BZW1, ECH1, DNAJA1, ELMO2, S100A2, NONO, CDIPT, MRPL2, MRPL32, TRIP13, IKBKG, GNAO1, SEC63, CYB5R3, COX17, XPOT, ERP29, AP2B1, PPP1CB,
GNB2, TEFM, RPL13, POLDIP2, RAB14, HSPE1, YWHAG, PSMD14, MRPL37, HACD3, IMMT, SSBP1, XRCC6, MRPL9, LANCL1, METTL17, FAR1, PSMD6, NUP205, GANAB, IDH1, HSP90AA2P, CCT8, LMAN1, ELOC,
CCT5, CLTC, MAD2L1, CCDC47, PFKL, HNF4A, APEH, PCNA, ERGIC3, HNRNPDL, SQOR, ATF2, ARF6, MRPL39, MSH2, LPCAT1, MRPS11, CSDE1, CORO7, SIRT7, TNPO1, KRT4, HTT, DARS1, DNAJA4,
PSMD7, AP2M1, PRKCD, MRPS18A, GRK3, TOMM22, SKP1, HLA-B, AASS, TUBB, EIF3H, PSMC6, CANX, MRPL24, SERPINB8, PKM, FASTKD2, VARS1, TUBB4B, TM9SF2, MRPL40, IMPDH2, POLD1, ALAD, CPT1A,
IKBIP, STUB1, THNSL1, RPL29, DLD, CD44, VDAC3, COX6B1, TFB1M, CAT, ST13, IPO8, HNRNPM, TIMM10, PABPC1, KRT3, C1QBP, TPM1, AIMP1, PRR4, RAN, HNRNPD, ITGA2, AP1B1, MRPS27,
YBX1, CSE1L, PGRMC2, ANXA5, EEF1G, ACTN1, NCAPG, CPT2, PPIA, TAF1, YME1L1, SSR3, MRPL21, FKBP10, GNAS, ALYREF, EPHX1, ADK, MRPL17, AURKB, NUCLEOLIN, TRMT10C, SACM1L, DHX30, CACNA1A,
TXNDC5, ALDOC, TRUB2, RAB6A, SLC2A1, MRPS9, MMS19, SDHA, PPP1CA, HEATR3, MCM4, RPS6KA3, GNA13, CDC37, SLC1A5, RPL4, RUVBL1, NDUFA5, MYO1E, MRPS5, RTN4, SFXN1, SFN, HSPA1B, GFPT1,
ATP1B3, PLS1, RHOC, MRPS24, ARL8A, CTPS2, ACTN4, SUMO1, HBA2, CYC1, PSMD11, UQCRH, CLPX, CYFIP2, ACOT8, ATP2B4, YWHAZ, EMD, UBA1, SLC25A4, FAM186B, OSBPL8, SLC25A3, CALM1, NDUFV1,
TECR, ARHGAP4, TMPO, MRPL10, ALDH2, HSP90AB1, AFG3L2, NME2P1, KRT18, CHCHD1, ARCN1, ERO1A, SLIRP, MRPS14, MRPS7, MOGS, DYNC1LI2, ATP5F1D, POLR2H, ATAD3A, ARF1, MLLT11, ITGB2, SUMO2, MRPS17,
KLC1, GEMIN4, ATP5PD, HSP90AA1, GALK1, BCAP31, PTRH2, CLN3, NAP1L1, DES, RAB2B, COPA, RPN2, TMX1, RNH1, SNRPF, PSMC4, RPS6KA2, PLIN3, TIMM17B, MRPL13, PRKDC, HK1, ATP5MK, TNPO2,
RAB10, ATP5PB, ATG3, MRPL1, AIFM1, ECPAS, IRS4, THY1, PRNP, LRPPRC, TIMM23, MRPL46, CNOT11, PRDX4, RAB11A, MRPS2, NIPSNAP1, PPA2, VAPA, ETFA, CNOT10, DPM1, KRT84, COQ8A, TCP1,
UBC, SLC25A13, IARS1, ARF4, GADD45GIP1, GLS, RAB5C, MUS81, ATP6V1A, EME1, SEC61B, ENO1, SDF4, MALSU1, MRPL50, PAICS, DNAJC7, ITGB1, KRT8, RPL36, PRDX5, GNAI3, SRPRB, KIF5B, PSMA3,
LCP1, PDIA6, SRSF5, COLGALT1, ATP4A, CSTF3, PGRMC1, PHB2, HSP90B1, TMLHE, TARS1, IKBKB, PPP2CB, DHX9, PSMD3, SLC37A4, KPNB1, CYCS, CCDC124, ATG7, SFXN3, RPL15, CYB5B, SIRPA, TFRC,
MRPL20, MRPS26, SCCPDH, CYRIA, MRPL15, SLX1B, POLRMT, HSP90AA4P, SLC25A1, ANXA1, RPLP0, CLPB, TIMM21, HSD17B10, CHI3L1, DPYSL2, NEGR1, FUBP1, NTM, ATL3, BZW2, ABHD12, EIF3B, GNB3, FASTKD1,
WASHC5, SART3, XPO1, PGAM5, SMN2, HADHB, FDFT1, OGDH, MAPK1, SYP, PUS1, ACADVL, PTK2B, CPSF6, SSR1, TOMM70, SYNJ2BP, CCT6A, SYT2, ATP2B2, DHRS7B, SARS2, S100A8, ATP5MG, MRPL51,
SNCA, RCC1L, MRPL19, SCO2, CARD9, STRAP, RPL3, MRPS28, GLUD1, PMPCA, KPNA2, PLK1, LRRC8C, UQCRB, PPIB, SH3BP1, TTC1, DHCR24, ATP2A3, PSMB1, PCBP2, PNKD, NOMO3, NOA1, KARS1,
MMUT, ACTN3, OPLAH, EIF2S1, COX4I1, FANCD2, VCP, DDX39B, ACTB, ATP5F1C, C3, LONP1, XRCC5, ZNF326, RPL5, NDUFS1, CAMK2D, ACAD9, ATP2B1, NDUFA13, ESYT2, VAMP3, OLA1, GEMIN6, MRPL27,
BUB3, GFPT2, DNAJA3, HARS2, NPTN, FASN, SUCLA2, HSPD1, GTF3C3, MRPS30, CHCHD3, ATP1A3, MRPL54, MRPS22, IPO9, RPL21, EIF4G3, RRM1, AHNAK, BAG2, OAT, AARS1, IPO5, RBFA, MCU,
HM13, TXN, TAGLN2, TARS2, PLS3, CNTN1, ERLIN2, GRPEL1, CTNNB1, DHCR7, XPO7, GARS1, TMEM205, NSF, ATP5MF, ADRB2, DAD1, RPS6, PGAM1, CCT2, NME4, PCCB, EIF3F, PSMA6, SRPRA,
PNPT1, MARS1, SLC25A10, GRSF1, DDX28, ASPH, KTN1, HSPA9, UQCRC1, UBA7, STAT2, RPS6KA1, TUBB1, ACOT9, APMAP, COPG2, COX6C, MYH9, KRTCAP2, HSD17B12, RPL26, DNM3, ATP1A2, ATXN2L, YARS2,
COX5A, HAT1, KIF5C, TACSTD2, TOP1, ATAD3C, UBE3C, RPL19, SLC16A1, MRPL49, GTF3C5, ECI1, SLC7A5, RPSA, CALU, ATP1A4, RPS3A, MRPL18, VARS2, RPN1, ATG4B, TNS2, KCTD12, LETM1, DHRS7,
GPM6A, SUMO3, IRAK1, DLST, PMPCB, LARS1, MOV10, ATXN10, MRPS18B, MYDGF, PFKP, BASP1, TUBB2A, STXBP2, KIF5A, PPP2R1A, BAG6, PLOD1, SYNGR1, PSMA2, NOMO1, ACTG1, MAX, ACTN2, TPM3,
SLC6A1, SPTLC1, PTCD3, RBBP4, EPRS1, VPS35, DHX15, DDB1, MARCKS, CTNND1, SEPTIN7, GAPDH, CAND1, CTPS1, TFAM, COPG1, STAT3, PPP2R2A, SLX4IP, MDH2, MRPL16, RPS4X, PDHA1, CARS1, MRPL44,
NACA, PPP2R5C, RFT1, HSPH1, NDUFB9, MCCC2, MTA2, MRRF, NDUFAF4, HDHD5, DYNC1I2, ARHGEF2, MYH11, COXFA4, RAB2A, ALDH1B1, SLC25A24, NEK9, GFAP, ATP2A2, DOCK8, PSMA7, RPL12, TMED10, DNAJC11,
COPE, MRPL48, TRAP1, ATAD1, SEC61A1, COPB2, MRPL3, ATP5PF, SEC23B, CFL1, MYC, ILKAP, ALDOA, RPLP2, SERBP1, HSPB1, CHCHD6, HARS1, ACLY, ALDH18A1, FKBP8, HSP90AB2P, UQCRFS1, ELOB, ATP1A1,
AHSG, SMARCB1, STX1A, SYNCRIP, RAB21, TMEM109, UBE2C, FLAD1, EIF4A2, PSMA5, RCN2, ZMPSTE24, XPO4, GABARAP, RPL6, OXA1L, RPLP1, GNAT3, PRMT5, RAB1B, EIF5A, LDHA, GSTP1, HNRNPR, EEF2,
TUBB3, MRPL43, FBXO6, PDIA4, RPL22, GNA12, PUSL1, XRCC4, GLUD2, CA4, SUPV3L1, PSMD2, LMAN2, DDX20, SLC25A6, GART, ISCA1, ATP5F1B, PABPC4, VDAC2, RUVBL2, RARS2, S100A10, TPM4, AHCY,
EFTUD2, ABCD1, HNRNPK, KCND3, CLTA, FARS2, EXOC5, STIP1, NDUFS7, RANBP9, MRPL58, RPL7, SEC22B, PCBP1, RPUSD3, HADHA, ANXA3, SURF4, PPP6C, NDUFS3, YWHAE, COPB1, TCF3, STXBP1, NDUFA8,
DCTN2, TUFM, ERCC4, ITGB4, MRPL11, MRPS15, EEF1D, GIGYF1, PSMA4, DNAJC9, HUWE1, PPP2R1B, GTPBP10, LAMP1, ME2, OGDHL, BSG, NDUFAF3, GNAZ, PHGDH, PSMB5, RARS1, DIRAS2, CAPZA1, ZWILCH,
SV2A, MLF2, IGF2BP2, HNRNPH1, PRORP, CS, CALR, MRPL47, NDUFS2, MRPS23, MRPS10, RPL23, MRM3, CHP1, BABAM2, NEDD8, CCT4, CUL4B, CD59, OPCML, SCYL1, IPO7, LDHB, RPL8, RAB7A,
DAP3, RPL18, AUP1, GLDC, PLP1, PRDX3, MRPS16, ERAL1, ATP6V1H, USP7, ABCB7, TUBB8, DNM1L, PSMC3, CCT3, YWHAB, HNF1A, STOML2, CLPP, PARP1, EEF1B2, LYPLAL1, COX6A1, PSMD1, SUN2,
PABPC3, DDOST, PDHB, ARHGEF7, PAGR1, TMEM33, ZNG1F, GCN1, TWNK, RAD23A, RANBP1, CTTN, FAF2, USP15, PTCD1, VIM, PCYOX1, MRPL28, NDUFB10, CAPN2, PRKAG1, DBT, PSMA1, MRPS25, PPP1CC,
SLC3A2, VAT1, FSCN1, CLGN, CYRIB, MRPL41, NDUFS5, MTG1, PARS2, TIMM9, OTULINL, UBD, GID8, SLC25A11, SERPINH1, FBN2, TRIM28, MRM1, RPUSD4, BAX, SSR4, FAM162A, PFN1, PPT1, EIF4G1,
MCAT, NIBAN1, HSP90AB4P, MRPS6, UQCR10, COX5B, ACTG2, ATP5PO, NGRN, SCFD2, SCAMP3, RAC1, SMC4, CAP1, ALDH1L2, FH, PSMC5, ESYT1, PTPN1, RPL17, MRPS21, RPS28, UFL1, MTRES1, CYFIP1,
NDUFS8, TPP1, VDAC1, HSPA6, FANCI, TUBB4A, MRPL12, CUL4A, ERLIN1, S100A11, MCM2, LPCAT2, CKAP4, RPL23A, ATP5F1A, TPI1, MMAB, M6PR, ATAD3B, EIF4A1, MCM6, RNPEP, TNPO3, DNAJA2, MRPL22,
SLC25A5, CUL1, TUBB6, TIMM50
